# Blood

Organism: Mus musculus
Source: miEAA, TransmiR Tissues precursor

microRNAs (1039):
mmu-let-7a-1, mmu-let-7a-2, mmu-let-7b, mmu-let-7c-1, mmu-let-7c-2, mmu-let-7d, mmu-let-7e, mmu-let-7f-1, mmu-let-7f-2, mmu-let-7g, mmu-let-7i, mmu-let-7j, mmu-let-7k, mmu-mir-100, mmu-mir-101a, mmu-mir-101b, mmu-mir-101c, mmu-mir-103-1, mmu-mir-103-2, mmu-mir-106a, mmu-mir-106b, mmu-mir-107, mmu-mir-10a, mmu-mir-10b, mmu-mir-1188,
mmu-mir-1190, mmu-mir-1191a, mmu-mir-1191b, mmu-mir-1192, mmu-mir-1195, mmu-mir-1198, mmu-mir-1199, mmu-mir-12178, mmu-mir-12179, mmu-mir-12180, mmu-mir-12181, mmu-mir-12182, mmu-mir-12183, mmu-mir-12184, mmu-mir-12185, mmu-mir-12186, mmu-mir-12187, mmu-mir-12188, mmu-mir-12189, mmu-mir-12190, mmu-mir-12191, mmu-mir-12192, mmu-mir-12193, mmu-mir-12194, mmu-mir-12195,
mmu-mir-12196, mmu-mir-12197, mmu-mir-12198, mmu-mir-12199, mmu-mir-122, mmu-mir-12200, mmu-mir-12201, mmu-mir-12202, mmu-mir-12203, mmu-mir-12204, mmu-mir-12205, mmu-mir-12206, mmu-mir-1224, mmu-mir-122b, mmu-mir-1231, mmu-mir-124-1, mmu-mir-124-3, mmu-mir-1247, mmu-mir-1249, mmu-mir-124b, mmu-mir-1258, mmu-mir-125a, mmu-mir-125b-1, mmu-mir-125b-2, mmu-mir-1264,
mmu-mir-126a, mmu-mir-126b, mmu-mir-1271, mmu-mir-128-1, mmu-mir-128-2, mmu-mir-129-1, mmu-mir-129-2, mmu-mir-1291, mmu-mir-1298, mmu-mir-129b, mmu-mir-1306, mmu-mir-130a, mmu-mir-130b, mmu-mir-130c, mmu-mir-132, mmu-mir-133a-1, mmu-mir-133b, mmu-mir-133c, mmu-mir-135a-1, mmu-mir-135b, mmu-mir-136, mmu-mir-137, mmu-mir-138-1, mmu-mir-138-2, mmu-mir-139,
mmu-mir-140, mmu-mir-141, mmu-mir-142a, mmu-mir-142b, mmu-mir-143, mmu-mir-144, mmu-mir-145a, mmu-mir-145b, mmu-mir-146a, mmu-mir-146b, mmu-mir-147, mmu-mir-148a, mmu-mir-148b, mmu-mir-149, mmu-mir-150, mmu-mir-151, mmu-mir-152, mmu-mir-153, mmu-mir-155, mmu-mir-15a, mmu-mir-15b, mmu-mir-16-1, mmu-mir-16-2, mmu-mir-1668, mmu-mir-17,
mmu-mir-181a-1, mmu-mir-181a-2, mmu-mir-181b-1, mmu-mir-181b-2, mmu-mir-181c, mmu-mir-181d, mmu-mir-182, mmu-mir-183, mmu-mir-1839, mmu-mir-1843a, mmu-mir-1843b, mmu-mir-185, mmu-mir-186, mmu-mir-187, mmu-mir-188, mmu-mir-1892, mmu-mir-1893, mmu-mir-1894, mmu-mir-1895, mmu-mir-1896, mmu-mir-1897, mmu-mir-1898, mmu-mir-18a, mmu-mir-18b, mmu-mir-1900,
mmu-mir-1901, mmu-mir-1902, mmu-mir-1903, mmu-mir-1904, mmu-mir-1905, mmu-mir-1906-1, mmu-mir-1907, mmu-mir-190a, mmu-mir-190b, mmu-mir-191, mmu-mir-1911, mmu-mir-1912, mmu-mir-192, mmu-mir-1927, mmu-mir-1928, mmu-mir-1929, mmu-mir-1930, mmu-mir-1931, mmu-mir-1932, mmu-mir-1933, mmu-mir-1934, mmu-mir-1936, mmu-mir-1938, mmu-mir-193a, mmu-mir-193b,
mmu-mir-194-2, mmu-mir-1941, mmu-mir-1942, mmu-mir-1943, mmu-mir-1945, mmu-mir-1946a, mmu-mir-1946b, mmu-mir-1947, mmu-mir-1948, mmu-mir-1949, mmu-mir-1950, mmu-mir-1951, mmu-mir-1953, mmu-mir-1954, mmu-mir-1955, mmu-mir-1956, mmu-mir-1958, mmu-mir-195a, mmu-mir-1960, mmu-mir-1962, mmu-mir-1963, mmu-mir-1964, mmu-mir-1966, mmu-mir-1967, mmu-mir-1968,
mmu-mir-196a-1, mmu-mir-196a-2, mmu-mir-196b, mmu-mir-1970b, mmu-mir-1970c, mmu-mir-1981, mmu-mir-1982, mmu-mir-1983, mmu-mir-199a-1, mmu-mir-199a-2, mmu-mir-199b, mmu-mir-19a, mmu-mir-19b-1, mmu-mir-19b-2, mmu-mir-1a-1, mmu-mir-1a-2, mmu-mir-1b, mmu-mir-200a, mmu-mir-200b, mmu-mir-200c, mmu-mir-202, mmu-mir-203, mmu-mir-203b, mmu-mir-204, mmu-mir-206,
mmu-mir-207, mmu-mir-208a, mmu-mir-20a, mmu-mir-20b, mmu-mir-210, mmu-mir-211, mmu-mir-212, mmu-mir-2136, mmu-mir-2137, mmu-mir-214, mmu-mir-218-1, mmu-mir-218-2, mmu-mir-219a-1, mmu-mir-219a-2, mmu-mir-219c, mmu-mir-21a, mmu-mir-21b, mmu-mir-21c, mmu-mir-22, mmu-mir-221, mmu-mir-222, mmu-mir-223, mmu-mir-23a, mmu-mir-23b, mmu-mir-24-1,
mmu-mir-24-2, mmu-mir-25, mmu-mir-26a-1, mmu-mir-26a-2, mmu-mir-26b, mmu-mir-27a, mmu-mir-27b, mmu-mir-2861, mmu-mir-28a, mmu-mir-28b, mmu-mir-28c, mmu-mir-290b, mmu-mir-292b, mmu-mir-297a-1, mmu-mir-297a-2, mmu-mir-297a-3, mmu-mir-297a-4, mmu-mir-297b, mmu-mir-297c, mmu-mir-29a, mmu-mir-29b-1, mmu-mir-29b-2, mmu-mir-29c, mmu-mir-301a, mmu-mir-301b,
mmu-mir-3057, mmu-mir-3058, mmu-mir-3059, mmu-mir-3060, mmu-mir-3061, mmu-mir-3062, mmu-mir-3063, mmu-mir-3064, mmu-mir-3065, mmu-mir-3066, mmu-mir-3067, mmu-mir-3068, mmu-mir-3069, mmu-mir-3071, mmu-mir-3073a, mmu-mir-3073b, mmu-mir-3074-1, mmu-mir-3074-2, mmu-mir-3075, mmu-mir-3076, mmu-mir-3077, mmu-mir-3078, mmu-mir-3079, mmu-mir-3080, mmu-mir-3081,
mmu-mir-3082, mmu-mir-3083, mmu-mir-3083b, mmu-mir-3084-1, mmu-mir-3084-2, mmu-mir-3085, mmu-mir-3086, mmu-mir-3087, mmu-mir-3088, mmu-mir-3089, mmu-mir-3091, mmu-mir-3092, mmu-mir-3093, mmu-mir-3094, mmu-mir-3095, mmu-mir-3097, mmu-mir-3098, mmu-mir-3099, mmu-mir-30a, mmu-mir-30c-1, mmu-mir-30c-2, mmu-mir-30d, mmu-mir-30e, mmu-mir-30f, mmu-mir-31,
mmu-mir-3100, mmu-mir-3101, mmu-mir-3102, mmu-mir-3103, mmu-mir-3104, mmu-mir-3106, mmu-mir-3108, mmu-mir-3109, mmu-mir-3110, mmu-mir-3112, mmu-mir-3113, mmu-mir-3154, mmu-mir-32, mmu-mir-320, mmu-mir-322, mmu-mir-324, mmu-mir-326, mmu-mir-328, mmu-mir-33, mmu-mir-330, mmu-mir-331, mmu-mir-335, mmu-mir-337, mmu-mir-338, mmu-mir-339,
mmu-mir-340, mmu-mir-341, mmu-mir-342, mmu-mir-343, mmu-mir-344-1, mmu-mir-344b, mmu-mir-344c, mmu-mir-344d-3, mmu-mir-344e, mmu-mir-344h-1, mmu-mir-344h-2, mmu-mir-345, mmu-mir-346, mmu-mir-3470a, mmu-mir-3471-1, mmu-mir-3471-2, mmu-mir-3472, mmu-mir-3473a, mmu-mir-3473b, mmu-mir-3473c, mmu-mir-3473d, mmu-mir-3473e, mmu-mir-3473f, mmu-mir-3473g, mmu-mir-3474,
mmu-mir-3475, mmu-mir-34a, mmu-mir-34b, mmu-mir-34c, mmu-mir-350, mmu-mir-351, mmu-mir-3535, mmu-mir-3547, mmu-mir-3552, mmu-mir-3569, mmu-mir-3572, mmu-mir-361, mmu-mir-3618, mmu-mir-362, mmu-mir-3620, mmu-mir-363, mmu-mir-374b, mmu-mir-374c, mmu-mir-375, mmu-mir-378a, mmu-mir-378c, mmu-mir-378d, mmu-mir-383, mmu-mir-3960, mmu-mir-3962,
mmu-mir-3964, mmu-mir-3965, mmu-mir-3967, mmu-mir-3968, mmu-mir-3970, mmu-mir-3971, mmu-mir-421, mmu-mir-423, mmu-mir-425, mmu-mir-429, mmu-mir-432, mmu-mir-434, mmu-mir-448, mmu-mir-449a, mmu-mir-449b, mmu-mir-449c, mmu-mir-450a-1, mmu-mir-450a-2, mmu-mir-450b, mmu-mir-451a, mmu-mir-451b, mmu-mir-455, mmu-mir-466a, mmu-mir-466b-1, mmu-mir-466b-2,
mmu-mir-466b-3, mmu-mir-466b-4, mmu-mir-466b-5, mmu-mir-466b-6, mmu-mir-466b-7, mmu-mir-466b-8, mmu-mir-466c-1, mmu-mir-466c-2, mmu-mir-466c-3, mmu-mir-466d, mmu-mir-466e, mmu-mir-466f-1, mmu-mir-466f-2, mmu-mir-466f-3, mmu-mir-466f-4, mmu-mir-466g, mmu-mir-466h, mmu-mir-466i, mmu-mir-466j, mmu-mir-466l, mmu-mir-466m, mmu-mir-466n, mmu-mir-466o, mmu-mir-466p, mmu-mir-466q,
mmu-mir-467a-1, mmu-mir-467a-10, mmu-mir-467a-2, mmu-mir-467a-3, mmu-mir-467a-4, mmu-mir-467a-5, mmu-mir-467a-6, mmu-mir-467a-7, mmu-mir-467a-8, mmu-mir-467a-9, mmu-mir-467b, mmu-mir-467c, mmu-mir-467d, mmu-mir-467e, mmu-mir-467g, mmu-mir-467h, mmu-mir-468, mmu-mir-483, mmu-mir-484, mmu-mir-486a, mmu-mir-486b, mmu-mir-488, mmu-mir-491, mmu-mir-496b, mmu-mir-497a,
mmu-mir-497b, mmu-mir-499, mmu-mir-500, mmu-mir-501, mmu-mir-503, mmu-mir-504, mmu-mir-5046, mmu-mir-505, mmu-mir-5098, mmu-mir-5099, mmu-mir-5100, mmu-mir-5101, mmu-mir-5103, mmu-mir-5104, mmu-mir-5104b, mmu-mir-5106, mmu-mir-5107, mmu-mir-5108, mmu-mir-511, mmu-mir-5110, mmu-mir-5112, mmu-mir-5113, mmu-mir-5114, mmu-mir-5116, mmu-mir-5118,
mmu-mir-5119, mmu-mir-5120, mmu-mir-5121, mmu-mir-5122, mmu-mir-5123, mmu-mir-5124a, mmu-mir-5125, mmu-mir-5126, mmu-mir-5128, mmu-mir-5129, mmu-mir-5130, mmu-mir-5131, mmu-mir-5132, mmu-mir-5133, mmu-mir-5134, mmu-mir-5135, mmu-mir-5136, mmu-mir-532, mmu-mir-540, mmu-mir-542, mmu-mir-546, mmu-mir-551b, mmu-mir-5615-1, mmu-mir-5615-2, mmu-mir-5616,
mmu-mir-5617, mmu-mir-5618, mmu-mir-5619, mmu-mir-5620, mmu-mir-5621, mmu-mir-5622, mmu-mir-5623, mmu-mir-5624, mmu-mir-5625, mmu-mir-5626, mmu-mir-5627, mmu-mir-568, mmu-mir-5709, mmu-mir-5710, mmu-mir-574, mmu-mir-582, mmu-mir-592, mmu-mir-598, mmu-mir-599, mmu-mir-615, mmu-mir-6236, mmu-mir-6238, mmu-mir-6240, mmu-mir-6241, mmu-mir-6244,
mmu-mir-6335, mmu-mir-6339, mmu-mir-6340, mmu-mir-6345, mmu-mir-6347, mmu-mir-6349, mmu-mir-6350, mmu-mir-6351, mmu-mir-6352, mmu-mir-6353, mmu-mir-6356, mmu-mir-6357, mmu-mir-6359, mmu-mir-6360, mmu-mir-6361, mmu-mir-6362, mmu-mir-6364, mmu-mir-6365, mmu-mir-6366, mmu-mir-6367, mmu-mir-6368, mmu-mir-6369, mmu-mir-6371, mmu-mir-6372, mmu-mir-6374,
mmu-mir-6376, mmu-mir-6380, mmu-mir-6381, mmu-mir-6383, mmu-mir-6385, mmu-mir-6386, mmu-mir-6387, mmu-mir-6388, mmu-mir-6391, mmu-mir-6392, mmu-mir-6394, mmu-mir-6395, mmu-mir-6396, mmu-mir-6397, mmu-mir-6398, mmu-mir-6399, mmu-mir-6400, mmu-mir-6401, mmu-mir-6402, mmu-mir-6403, mmu-mir-6404, mmu-mir-6405, mmu-mir-6406, mmu-mir-6407, mmu-mir-6409,
mmu-mir-6410, mmu-mir-6412, mmu-mir-6413, mmu-mir-6414, mmu-mir-6415, mmu-mir-6416, mmu-mir-6417, mmu-mir-6418, mmu-mir-6481, mmu-mir-6516, mmu-mir-652, mmu-mir-6537, mmu-mir-6538, mmu-mir-6539, mmu-mir-6540, mmu-mir-6541, mmu-mir-6546, mmu-mir-664, mmu-mir-665, mmu-mir-669a-1, mmu-mir-669a-10, mmu-mir-669a-11, mmu-mir-669a-12, mmu-mir-669a-2, mmu-mir-669a-3,
mmu-mir-669a-4, mmu-mir-669a-5, mmu-mir-669a-6, mmu-mir-669a-7, mmu-mir-669a-8, mmu-mir-669a-9, mmu-mir-669b, mmu-mir-669c, mmu-mir-669d, mmu-mir-669d-2, mmu-mir-669e, mmu-mir-669f, mmu-mir-669g, mmu-mir-669h, mmu-mir-669i, mmu-mir-669j, mmu-mir-669k, mmu-mir-669l, mmu-mir-669m-1, mmu-mir-669m-2, mmu-mir-669n, mmu-mir-669o, mmu-mir-669p-1, mmu-mir-669p-2, mmu-mir-670,
mmu-mir-671, mmu-mir-672, mmu-mir-673, mmu-mir-674, mmu-mir-675, mmu-mir-676, mmu-mir-6769b, mmu-mir-677, mmu-mir-678, mmu-mir-680-1, mmu-mir-680-2, mmu-mir-680-3, mmu-mir-681, mmu-mir-682, mmu-mir-684-1, mmu-mir-684-2, mmu-mir-686, mmu-mir-687, mmu-mir-688, mmu-mir-6896, mmu-mir-6897, mmu-mir-6898, mmu-mir-6899, mmu-mir-6900, mmu-mir-6901,
mmu-mir-6902, mmu-mir-6903, mmu-mir-6904, mmu-mir-6905, mmu-mir-6906, mmu-mir-6907, mmu-mir-6908, mmu-mir-6909, mmu-mir-691, mmu-mir-6910, mmu-mir-6911, mmu-mir-6912, mmu-mir-6913, mmu-mir-6914, mmu-mir-6915, mmu-mir-6916, mmu-mir-6917, mmu-mir-6918, mmu-mir-6919, mmu-mir-692-1, mmu-mir-692-2, mmu-mir-692-3, mmu-mir-6920, mmu-mir-6921, mmu-mir-6922,
mmu-mir-6923, mmu-mir-6924, mmu-mir-6925, mmu-mir-6926, mmu-mir-6927, mmu-mir-6928, mmu-mir-6929, mmu-mir-693, mmu-mir-6930, mmu-mir-6931, mmu-mir-6932, mmu-mir-6933, mmu-mir-6934, mmu-mir-6935, mmu-mir-6936, mmu-mir-6937, mmu-mir-6938, mmu-mir-6939, mmu-mir-694, mmu-mir-6940, mmu-mir-6941, mmu-mir-6942, mmu-mir-6943, mmu-mir-6944, mmu-mir-6945,
mmu-mir-6946, mmu-mir-6947, mmu-mir-6948, mmu-mir-6949, mmu-mir-695, mmu-mir-6950, mmu-mir-6951, mmu-mir-6952, mmu-mir-6953, mmu-mir-6954, mmu-mir-6955, mmu-mir-6956, mmu-mir-6957, mmu-mir-6958, mmu-mir-6959, mmu-mir-6960, mmu-mir-6961, mmu-mir-6962, mmu-mir-6963, mmu-mir-6964, mmu-mir-6965, mmu-mir-6966, mmu-mir-6967-1, mmu-mir-6967-2, mmu-mir-6968,
mmu-mir-697, mmu-mir-6970, mmu-mir-6971, mmu-mir-6972, mmu-mir-6973a, mmu-mir-6973b, mmu-mir-6974, mmu-mir-6975, mmu-mir-6976, mmu-mir-6977, mmu-mir-6978, mmu-mir-6979, mmu-mir-698, mmu-mir-6980, mmu-mir-6981, mmu-mir-6982, mmu-mir-6983, mmu-mir-6984, mmu-mir-6985, mmu-mir-6986, mmu-mir-6987, mmu-mir-6988, mmu-mir-6989, mmu-mir-6990, mmu-mir-6991,
mmu-mir-6992, mmu-mir-6993, mmu-mir-6994, mmu-mir-6995, mmu-mir-6996, mmu-mir-6997, mmu-mir-6998, mmu-mir-6999, mmu-mir-700, mmu-mir-7000, mmu-mir-7001, mmu-mir-7002, mmu-mir-7003, mmu-mir-7004, mmu-mir-7005, mmu-mir-7006, mmu-mir-7007, mmu-mir-7008, mmu-mir-7009, mmu-mir-701, mmu-mir-7010, mmu-mir-7011, mmu-mir-7012, mmu-mir-7013, mmu-mir-7014,
mmu-mir-7015, mmu-mir-7016, mmu-mir-7017, mmu-mir-7018, mmu-mir-7019, mmu-mir-702, mmu-mir-7020, mmu-mir-7021, mmu-mir-7022, mmu-mir-7023, mmu-mir-7024, mmu-mir-7025, mmu-mir-7026, mmu-mir-7027, mmu-mir-7028, mmu-mir-7029, mmu-mir-7030, mmu-mir-7031, mmu-mir-7032, mmu-mir-7033, mmu-mir-7034, mmu-mir-7035, mmu-mir-7036a, mmu-mir-7036b, mmu-mir-7037,
mmu-mir-7038, mmu-mir-7039, mmu-mir-704, mmu-mir-7040, mmu-mir-7041, mmu-mir-7042, mmu-mir-7043, mmu-mir-7044, mmu-mir-7045, mmu-mir-7046, mmu-mir-7047, mmu-mir-7048, mmu-mir-7049, mmu-mir-705, mmu-mir-7050, mmu-mir-7051, mmu-mir-7052, mmu-mir-7053, mmu-mir-7054, mmu-mir-7055, mmu-mir-7056, mmu-mir-7057, mmu-mir-7058, mmu-mir-7059, mmu-mir-706,
mmu-mir-7060, mmu-mir-7061, mmu-mir-7062, mmu-mir-7063, mmu-mir-7064, mmu-mir-7065, mmu-mir-7066, mmu-mir-7067, mmu-mir-7068, mmu-mir-7069, mmu-mir-707, mmu-mir-7070, mmu-mir-7071, mmu-mir-7072, mmu-mir-7073, mmu-mir-7074, mmu-mir-7075, mmu-mir-7076, mmu-mir-7077, mmu-mir-7078, mmu-mir-7079, mmu-mir-708, mmu-mir-7080, mmu-mir-7081, mmu-mir-7082,
mmu-mir-7083, mmu-mir-7084, mmu-mir-7085, mmu-mir-7086, mmu-mir-7087, mmu-mir-7088, mmu-mir-7089, mmu-mir-709, mmu-mir-7090, mmu-mir-7091, mmu-mir-7092, mmu-mir-7093, mmu-mir-7094-1, mmu-mir-7094-2, mmu-mir-711, mmu-mir-7115, mmu-mir-7116, mmu-mir-7117, mmu-mir-7118, mmu-mir-7119, mmu-mir-713, mmu-mir-718, mmu-mir-719, mmu-mir-721, mmu-mir-7211,
mmu-mir-7212, mmu-mir-7213, mmu-mir-7214, mmu-mir-7215, mmu-mir-7216, mmu-mir-7218, mmu-mir-7219, mmu-mir-7220, mmu-mir-7221, mmu-mir-7222, mmu-mir-7223, mmu-mir-7224, mmu-mir-7225, mmu-mir-7226, mmu-mir-7227, mmu-mir-7229, mmu-mir-7231, mmu-mir-7232, mmu-mir-7233, mmu-mir-7234, mmu-mir-7235, mmu-mir-7236, mmu-mir-7237, mmu-mir-7239, mmu-mir-7240,
mmu-mir-7243, mmu-mir-744, mmu-mir-7578, mmu-mir-759, mmu-mir-760, mmu-mir-761, mmu-mir-762, mmu-mir-763, mmu-mir-764, mmu-mir-7646, mmu-mir-7647, mmu-mir-7648, mmu-mir-7649, mmu-mir-7650, mmu-mir-7651, mmu-mir-7652, mmu-mir-7653, mmu-mir-7654, mmu-mir-7655, mmu-mir-7656, mmu-mir-7657, mmu-mir-7658, mmu-mir-7659, mmu-mir-7660, mmu-mir-7661,
mmu-mir-7662, mmu-mir-7663, mmu-mir-7664, mmu-mir-7665, mmu-mir-7666, mmu-mir-7667, mmu-mir-7668, mmu-mir-7669, mmu-mir-7670, mmu-mir-7671, mmu-mir-7672, mmu-mir-7674, mmu-mir-7675, mmu-mir-7676-1, mmu-mir-7676-2, mmu-mir-7677, mmu-mir-7678, mmu-mir-7679, mmu-mir-7680, mmu-mir-7681, mmu-mir-7682, mmu-mir-7683, mmu-mir-7685, mmu-mir-7686, mmu-mir-7687,
mmu-mir-7688, mmu-mir-770, mmu-mir-7a-1, mmu-mir-7a-2, mmu-mir-7b, mmu-mir-802, mmu-mir-804, mmu-mir-8090, mmu-mir-8092, mmu-mir-8093, mmu-mir-8094, mmu-mir-8095, mmu-mir-8096, mmu-mir-8097, mmu-mir-8098, mmu-mir-8099-1, mmu-mir-8099-2, mmu-mir-8100, mmu-mir-8101, mmu-mir-8102, mmu-mir-8103, mmu-mir-8104, mmu-mir-8105, mmu-mir-8106, mmu-mir-8107,
mmu-mir-8108, mmu-mir-8109, mmu-mir-8110, mmu-mir-8111, mmu-mir-8112, mmu-mir-8113, mmu-mir-8114, mmu-mir-8115, mmu-mir-8116, mmu-mir-8117, mmu-mir-8118, mmu-mir-8119, mmu-mir-8120, mmu-mir-872, mmu-mir-873a, mmu-mir-873b, mmu-mir-874, mmu-mir-875, mmu-mir-876, mmu-mir-877, mmu-mir-879, mmu-mir-9-1, mmu-mir-9-2, mmu-mir-9-3, mmu-mir-92a-1,
mmu-mir-92a-2, mmu-mir-92b, mmu-mir-93, mmu-mir-935, mmu-mir-96, mmu-mir-9718, mmu-mir-9768, mmu-mir-9769, mmu-mir-98, mmu-mir-99a, mmu-mir-99b, mmu-mir-9b-1, mmu-mir-9b-2, mmu-mir-9b-3
